Organism: Homo sapiens
Source: Harmonizome dataset TISSUES Text-mining Tissue Protein Expression Evidence Scores
Set type: tissue
Association: protein-tissue associations from automated text-mining of biomedical literature
Measurement: association by text-mining

Genes (134):
BGLAP, ALPG, ALPL, ALPP, GPATCH1, CFL1, PTH, VDR, SHBG, MIOS, TRPC4AP, UBA5, SLC51A, INTS5, EML2, TMEM135, SOS2, SOST, SPP2, XAGE2, HOOK2, FAM120A, TNFRSF11B, WNT16, MAP3K14,
ANKLE1, KCTD5, PGRMC1, STYX, PART1, MIER1, UBA3, AKAP11, DTNBP1, WLS, WDR77, AHSG, ENDOU, KHDRBS3, RSPO3, PRKAR1A, CALCA, CMC1, AGK, SERPINA9, CYREN, ESR1, NTRK1, NCOA1, IGF1,
MIB2, PLEKHN1, SULT1A2, TERF1, OPCML, FAM3C, ANKH, SUGP1, FLVCR2, WRAP73, PEX14, TGFBI, BMP2, LRP5, UBA52, FMOD, EML1, SZRD1, CD109, UST, ESR2, TBX4, FSTL1, NTM, ETV3,
CKAP5, ATAD3A, ASPSCR1, ROM1, GCM2, ALB, MMP2, HOXD11, CTNS, MRPL49, SPTBN1, FBLIM1, HEATR6, WRNIP1, IGFBP3, GJB1, SMAD9, HINT1, SHOX, NCS1, BCS1L, CRP, MTHFR, SPSB1, KL,
COL1A1, COL2A1, ACP3, IGLV2-14, MEGF6, MRAP, CDC73, TARS1, DCSTAMP, ZNF77, CMKLR1, CUX1, NOTCH1, DKK1, WRN, HLA-DPB1, KCNK2, WNT10A, FABP6, DHODH, PPP3R1, DSE, NAA10, YIPF1, RER1,
RORA, ESRRA, SRCIN1, CLEC3B, CA8, IDS, BMP3, GREM2, SLC7A11

Set: calcaneal bone
The irregular quadrangular bone at the back of the tarsus. (BRENDA Tissue and Enzyme Source Ontology, BTO_0002355)
